GO term: meiotic mismatch repair
Species: Macaca mulatta
Database: Gene Ontology annotations
Description: A system for the identification and correction of base-base mismatches, small insertion-deletion loops, and regions of heterology that are present in duplex DNA formed with strands from two recombining molecules. Correction of the mismatch can result in non-Mendelian segregation of alleles following meiosis.
Identifier: GO:0000710
Parent terms: is a mismatch repair; is a meiosis I cell cycle process
Aspect: biological process
Evidence codes: IEA electronic annotation

Genes annotated directly (2):
- PMS2 (PMS1 homolog 2, mismatch repair system component): involved in, IEA
- MLH1 (mutL homolog 1): involved in, IEA
